GO term: coenzyme A transmembrane transport
Species: Mus musculus
Database: Gene Ontology annotations
Description: The process in which coenzyme A is transported across a membrane. Coenzyme A, 3'-phosphoadenosine-(5')diphospho(4')pantatheine, is an acyl carrier in many acylation and acyl-transfer reactions in which the intermediate is a thiol ester.
Identifier: GO:0035349
Synonyms: coenzyme A membrane transport
Parent terms: is a coenzyme A transport; is a purine-containing compound transmembrane transport
Child terms with annotated genes: mitochondrial coenzyme A transmembrane transport (2)
Aspect: biological process
Evidence codes: IEA electronic annotation; ISO sequence orthology; ISS sequence or structural similarity

Genes annotated directly (2):
- Slc25a17 (solute carrier family 25 (mitochondrial carrier, peroxisomal membrane protein), member 17): involved in, ISS
- Slc25a42 (solute carrier family 25, member 42): involved in, ISS; IEA; ISO

Further genes annotated to more specific terms (1):
Slc25a16
